Relations of Homo sapiens GNAI3 in MSigDB transcription factor motif sets, through Pathway Commons

GNAI3 has its expression controlled by ELK1; ETS1; GABPA; GABPB1; GABPB2; STAT1.